microRNA set: cellular response to dopamine
Species: Homo sapiens
Database: miEAA, miRPathDB GO Biological process mature

microRNAs (4):
hsa-miR-196b-5p hsa-miR-9-3p hsa-miR-4761-3p hsa-miR-550a-3p
